abnormal stratification in cerebral cortex
Mus musculus (genes given as human orthologs), Harmonizome dataset MPO Gene-Phenotype Associations

abnormal formation or pattern of the layers of the cerebral cortex (Mammalian Phenotype Ontology, MP_0000790)

Link: http://www.informatics.jax.org/searches/Phat.cgi?id=MP:0000790
Set type: phenotype
Association: gene-phenotype associations from phenotyping studies of knockout mice
Measurement: association by various assays depending on phenotype

Genes (26):
- APC2 (APC regulator of Wnt signaling pathway 2)
- ARHGAP35 (Rho GTPase activating protein 35)
- BRAF (B-Raf proto-oncogene, serine/threonine kinase)
- CDK5 (cyclin dependent kinase 5)
- CDK5R1 (cyclin dependent kinase 5 regulatory subunit 1)
- CLCN7 (Cl-/H+ antiporter 7)
- DAB1 (DAB adaptor protein 1)
- FGF2 (fibroblast growth factor 2)
- FKRP (fukutin related protein)
- FOXC1 (forkhead box C1)
- FYN (FYN proto-oncogene, Src family tyrosine kinase)
- GLI3 (GLI family zinc finger 3)
- HSPA5 (heat shock protein family A (Hsp70) member 5)
- ID4 (inhibitor of DNA binding 4)
- KIF2A (kinesin family member 2A)
- LMNB1 (lamin B1)
- LMNB2 (lamin B2)
- PAFAH1B1 (platelet activating factor acetylhydrolase 1b regulatory subunit 1)
- PEX2 (peroxisomal biogenesis factor 2)
- POMGNT1 (protein O-linked mannose N-acetylglucosaminyltransferase 1 (beta 1,2-))
- PSEN1 (presenilin 1)
- RELN (reelin)
- SUZ12 (SUZ12 polycomb repressive complex 2 subunit)
- TOP2B (DNA topoisomerase II beta)
- TP53BP2 (tumor protein p53 binding protein 2)
- TTL (tubulin tyrosine ligase)
